Embryo
Rattus norvegicus, miEAA, TransmiR Tissues precursor

microRNAs (4):
rno-mir-423, rno-mir-3541, rno-mir-632, rno-mir-7a-1
